Organism: Bos taurus
Source: Gene Ontology annotations
Aspect: biological process
Evidence codes: IBA biological aspect of ancestor

Genes annotated directly (1):
- ZCCHC7 (zinc finger CCHC-type containing 7): involved in, IBA

GO term: nuclear polyadenylation-dependent snRNA catabolic process
The chemical reactions and pathways occurring in the nucleus and resulting in the breakdown of a small nuclear RNA (snRNA) molecule, initiated by the enzymatic addition of a sequence of adenylyl residues (polyadenylation) at the 3' end the target snRNA.
Identifier: GO:0071037
Parent terms: is a snRNA catabolic process; is a nuclear RNA surveillance
